# lysophosphatidic acid acyltransferase activity (GO:0042171)

Organism: Homo sapiens
Source: miEAA, GO Annotations indirect mature

microRNAs (159):
hsa-miR-30e-3p, hsa-miR-518a-5p, hsa-miR-548as-5p, hsa-miR-3198, hsa-miR-1304-5p, hsa-miR-4292, hsa-miR-664a-5p, hsa-miR-4763-5p, hsa-miR-4308, hsa-miR-548w, hsa-miR-4524a-3p, hsa-miR-30d-3p, hsa-miR-5589-5p, hsa-miR-129-5p, hsa-miR-548j-5p, hsa-miR-661, hsa-miR-30b-5p, hsa-miR-19a-3p, hsa-miR-4717-5p, hsa-miR-2682-5p, hsa-miR-27b-3p, hsa-miR-186-5p, hsa-miR-26a-5p, hsa-miR-1343-3p, hsa-miR-205-5p,
hsa-miR-6823-5p, hsa-miR-1976, hsa-miR-181d-5p, hsa-miR-6765-3p, hsa-miR-5189-3p, hsa-miR-19b-3p, hsa-miR-548c-5p, hsa-miR-1257, hsa-miR-485-5p, hsa-miR-4727-5p, hsa-miR-197-3p, hsa-miR-6783-3p, hsa-miR-1228-3p, hsa-miR-4504, hsa-miR-4650-3p, hsa-miR-3529-5p, hsa-miR-4451, hsa-miR-30d-5p, hsa-miR-4731-5p, hsa-miR-375-3p, hsa-miR-3973, hsa-miR-8055, hsa-miR-6778-3p, hsa-miR-6878-3p, hsa-miR-4524b-3p,
hsa-miR-570-3p, hsa-miR-548ar-5p, hsa-miR-548b-5p, hsa-miR-7113-3p, hsa-miR-520h, hsa-miR-548d-5p, hsa-miR-548l, hsa-miR-30a-5p, hsa-miR-548i, hsa-miR-181b-5p, hsa-miR-575, hsa-miR-30c-5p, hsa-miR-548ad-5p, hsa-miR-449c-5p, hsa-miR-130b-5p, hsa-miR-6504-3p, hsa-miR-6747-3p, hsa-miR-30a-3p, hsa-miR-4701-5p, hsa-miR-1910-5p, hsa-miR-6791-5p, hsa-miR-548o-5p, hsa-miR-6727-3p, hsa-miR-548bb-5p, hsa-miR-6077,
hsa-miR-30e-5p, hsa-miR-6813-3p, hsa-miR-4735-5p, hsa-miR-4465, hsa-miR-548a-5p, hsa-miR-6134, hsa-miR-4309, hsa-miR-335-5p, hsa-miR-8067, hsa-miR-7844-5p, hsa-miR-4783-3p, hsa-miR-3116, hsa-miR-6832-5p, hsa-miR-34b-5p, hsa-miR-548ay-5p, hsa-miR-548ab, hsa-miR-548n, hsa-miR-4732-5p, hsa-miR-4294, hsa-miR-1297, hsa-miR-527, hsa-miR-4632-3p, hsa-miR-542-3p, hsa-miR-548ae-5p, hsa-miR-23b-5p,
hsa-miR-4474-3p, hsa-miR-4757-5p, hsa-miR-4775, hsa-miR-26b-5p, hsa-miR-193a-3p, hsa-miR-124-3p, hsa-miR-6880-5p, hsa-miR-4707-3p, hsa-miR-1245a, hsa-miR-379-5p, hsa-miR-4794, hsa-miR-4687-5p, hsa-miR-6508-5p, hsa-miR-6807-5p, hsa-miR-2113, hsa-miR-6882-3p, hsa-miR-340-5p, hsa-miR-1289, hsa-miR-6852-5p, hsa-miR-212-5p, hsa-miR-5010-3p, hsa-miR-7108-3p, hsa-miR-181a-5p, hsa-miR-193b-3p, hsa-miR-548aq-5p,
hsa-miR-8062, hsa-miR-656-5p, hsa-miR-411-5p, hsa-miR-548h-5p, hsa-miR-548ak, hsa-miR-590-3p, hsa-miR-6742-3p, hsa-miR-8079, hsa-miR-4438, hsa-miR-6817-5p, hsa-miR-4693-3p, hsa-miR-4676-5p, hsa-miR-4279, hsa-miR-6884-5p, hsa-miR-150-5p, hsa-miR-7854-3p, hsa-miR-939-3p, hsa-miR-6513-3p, hsa-miR-4722-3p, hsa-miR-186-3p, hsa-miR-23a-5p, hsa-miR-548ap-5p, hsa-miR-6744-3p, hsa-miR-7974, hsa-miR-7151-3p,
hsa-miR-548y, hsa-miR-520g-3p, hsa-miR-548au-5p, hsa-miR-548am-5p, hsa-miR-559, hsa-miR-4769-3p, hsa-miR-1827, hsa-miR-27a-3p, hsa-miR-181c-5p
